Set: MP_PROXIMAL_CONVOLUTED_TUBULE_BRUSH_BORDER_LOSS
Species: Mus musculus
Database: MSigDB 2026.2.Mm, Mammalian Phenotype Ontology
Description: attenuation or degeneration of the microvillus brush border normally present on the luminal surface of epithelial cells of the proximal convoluted tubule; may be associated with renal tubular injury and/or cystic changes
Exact source: MP:0011352

Members (12):
Aqp11, Clec2h, Hmox1, Invs, Mep1a, Mep1b, Myo1e, Pkhd1, Pmm2, Ptgs2, Ren1, Rrm2b
